# EBF1 (EBF transcription factor 1)

Organism: Homo sapiens
Source: ChEA3, Enrichr query co-occurrence library
Content: the 300 genes that most often appear with the factor in gene lists submitted for enrichment analysis

Co-occurring genes (298):
DLEC1, DDR2, MEF2C, CXCL12, ETS1, ZEB2, EGR1, TCF7L2, PXDN, AKAP12, NFIB, DCN, PDGFRA, FN1, NR2F2, FOS, VCAN, IGFBP5, EBF3, NFIA, PTP4A3, FBN1, CAV1, COL1A1, COL3A1,
CDH11, LPAR1, SLIT1, KLF4, EPAS1, TGFBR3, PLPP3, COL4A2, AFF3, LPL, NCOA3, AURKB, RBMS3, LHFPL6, RUNX1T1, COL5A1, ENPP2, PDGFRB, CXCL10, IGF1, COL1A2, COL4A1, NRP1, EBF2, LEF1,
SFRP1, MEIS2, BACH2, RORA, SPARC, PRRX1, SLIT2, THBS1, FGFR1, LAMA4, TIMP3, MEIS1, NTRK2, CCND2, BHLHE40, NID1, CYP1B1, SERPINF1, SULF1, COL6A3, TNS1, LRIG1, CCN2, MAFB, POSTN,
ZFHX3, BCL11A, MAF, TINAGL1, KIT, FOXP1, SVEP1, CXCR4, CCDC80, MYLK, NR2F1, FLI1, COL12A1, ADAMTS1, CD36, ZEB1, CAVIN2, VCAM1, ID3, RUNX1, PCDH18, MECOM, COL15A1, EGR2, ARID5B,
IGFBP7, SGK1, NR4A2, ADAMTS5, DPYSL3, COL5A2, OSER1, THBS2, IGFBP4, MMP2, CELF2, VIM, TGFBI, GNG11, EMP1, DPYSL2, LDB2, EFEMP1, ANGPT1, ZBTB16, EDNRB, DCLK1, IGFBP3, PRDM1, PXMP2,
FSTL1, FOXO1, MME, S1PR1, FLRT2, JAG1, COL14A1, COLEC12, DUSP12, JUN, ANXA1, NELL2, ZBTB20, PCDH9, ACTA2, CD34, TGFBR2, FBLN2, PAX5, DUSP6, MGP, NCAM1, PPARG, COL6A2, PIK3R1,
ROBO1, AUTS2, TSHZ2, ADAM12, PBX1, FBLN5, NPRL3, LAMA2, DAB2, TNC, AHNAK, CCN1, SERPINB8, RGS2, SPRY1, HHAT, SOX9, SETBP1, MFAP4, CFH, THY1, SERPINE2, BGN, COL6A1, RHOJ,
GHR, LTBP1, LUM, TXNIP, CALD1, EFNA5, CADM1, ID4, GAS7, SMIM29, ABCA1, LOX, SULF2, MYC, PLAGL1, FST, CDH2, ATF3, BNC2, CCND1, FYN, MYL9, FLT1, GPC6, EFNB2,
PLPPR3, GJA1, GUCY1A1, ADAMTS2, GSN, PCDHB16, CDH13, ADAM19, EPHA3, JAM2, KDR, GAS1, PMEPA1, S1PR3, LIFR, MLF2, NFIX, ZFP36L1, INHBA, SPARCL1, PLXNC1, SEMA3C, FAT4, GASK1B, ID2,
MCAM, MRTFA, THBD, FOXC1, LOXL2, KCNMA1, MAP1B, TNS3, HDAC9, BASP1, PTGS2, WNT5A, SEMA6D, ZFHX4, FOSB, NR3C1, PDE4B, EGFR, GNG2, ABI3BP, EPHA4, ANK2, TOX, HTRA1, SFRP2,
ARHGAP24, TMTC1, BCL6, RFTN1, LMO2, CD248, RND3, CACNA1A, ANK1, SPON1, ADM, PTPRM, FRMD4A, LIMCH1, PTN, GLIS3, HOOK2, LAMC1, SOX4, CAVIN1, GLI3, SELENOP, SOCS2, GPX3, OLFML3,
ANTXR2, NAV2, MN1, APCDD1, ADGRL2, CD200, MGLL, PDE2A, KCTD12, TENM4, ALDH1A1, PID1, CPED1, CXXC1, CREB5, CD44, AEBP1, PDZD2, PDK4, SERPING1, PENK, RASGRP3, NIBAN1
